# positive regulation of circadian sleep/wake cycle, sleep

Organism: Danio rerio
Source: Gene Ontology annotations
Aspect: biological process
Evidence codes: IMP mutant phenotype

Any process that activates or increases the duration or quality of sleep, a readily reversible state of reduced awareness and metabolic activity that occurs periodically in many animals.

Genes annotated directly (1):
- npy (neuropeptide Y): acts upstream of or within, IMP PMID:29225025

Identifier: GO:0045938
Synonyms: positive regulation of sleep; up regulation of circadian sleep/wake cycle, sleep; up-regulation of circadian sleep/wake cycle, sleep; upregulation of circadian sleep/wake cycle, sleep
Parent terms: is a positive regulation of circadian rhythm; is a regulation of circadian sleep/wake cycle, sleep; is a positive regulation of behavior
Regulates: positively regulates circadian sleep/wake cycle, sleep
